# cocaine catabolic process

Organism: Canis lupus familiaris
Source: Gene Ontology annotations
Aspect: biological process
Evidence codes: IEA electronic annotation

The chemical reactions and pathways resulting in the breakdown of cocaine, an alkaloid obtained from the dried leaves of the shrub Erythroxylon coca. It is a cerebral stimulant and narcotic.

Genes annotated directly (1):
- CES2 (carboxylesterase 2): involved in, IEA

Identifier: GO:0050784
Synonyms: cocaine breakdown; cocaine catabolism; cocaine degradation
Parent terms: is a alkaloid catabolic process
